Gene set: nuclear-transcribed mrna poly(a) tail shortening
Species: Homo sapiens
Database: Harmonizome dataset GO Biological Process Annotations 2015
Description: Shortening of the poly(A) tail of a nuclear-transcribed mRNA from full length to an oligo(A) length. (Gene Ontology, GO_0000289)
Link: http://amigo.geneontology.org/amigo/term/GO:0000289
Set type: biological process

Genes (25):
CNOT9, PAN3, CNOT6, EIF4A2, CNOT11, CNOT2, EIF4B, MLH1, PAN2, CNOT6L, EIF4A3, CNOT10, CNOT4, EIF4E, PABPC1, CNOT7, PARN, PAIP1, CNOT1, CNOT8, CNOT12, EIF4A1, ZFP36, EIF4G1, CNOT3
